Organism: Homo sapiens
Source: ChEA3 tissue library, brain
Content: genes co-expressed with the factor in samples of this tissue

Co-expressed genes (300):
DYNC1LI2, PRKAR1A, MTUS1, RP11-313C15.2, PTPN11, KRT8P33, IL6ST, PSD3, RAB6A, CPEB2, NR1D2, AKAP11, PICALM, PJA2, BTBD1, CLASP2, CH507-42P11.2, UHMK1, SLC39A10, RAP2A, KIF5C, RTN4, ITGAV, ARHGAP21, BMPR2,
ABHD2, TACC1, CDC50A, SPTBN1, PRKACB, LANCL1, G3BP2, ARHGEF2, WDFY3, SECISBP2L, KRT8P21, ATP9A, TRIM2, DYNC1H1, KCNA6, NF1, FBXL3, ARHGEF12, UBQLN1, ZMYND11, YWHAG, TMOD2, ATP2A2, ATXN1, LSAMP,
MTPN, NCKAP1, AKT3, CLIP4, MBNL2, PPM1A, GLUD1, DNM3, SYT11, MYO5A, MAPK1, SCRN1, SERINC1, SPTAN1, GPD2, EPS15, ZYG11B, EFR3A, PAFAH1B1, WNK1, GLS, FAM168A, PREPL, ADD3, ADAM22,
SORT1, MTURN, TMED7, MATR3, CADM2, ATP2B4, SUB1, FEM1B, ARHGAP35, AFTPH, ZBTB38, LPGAT1, AFF4, DDX17, CAMSAP2, PTP4A2, FAM199X, KLF9, TM9SF3, ARHGAP5, STXBP5, KIF1B, CLTC, UBR3, CNTN1,
EIF4A2, ARFGEF2, MAP4, OGFRL1, UQCRB, NR3C1, RNF11, CCDC6, RAB27B, SEL1L, NAPB, MBNL1, LMBRD2, KIF5B, LNPEP, TAP2, BPNT2, SORBS1, ANK2, TGOLN2, GPM6B, ERBIN, PPP3R1, LONRF2, SYNJ2,
ATP2C1, MAP2, IPO7, SORL1, CHIC1, APLP2, AP2B1, AARS1, APP, IDS, OR8I2, CDK14, PURB, RTN3, ARHGEF9, UBL3, CLIC4, MON2, PSAP, HIPK3, CPD, FMNL2, REPS2, EDIL3, MAP3K5,
ACSL3, KCNA2, PLCL1, GABRG1, JADE2, SETD7, KCNMA1, GTF2IP4, PDE4DIP, CYLD, GABRB2, HLF, ATP8A1, DDR2, SMARCA2, DOCK9, NR3C2, RELCH, RP11-215G15.4, DNAJC6, TRIP12, NEGR1, CPE, CCSAP, QKI,
CALM1, SLAIN1, PDE1C, PPM1H, ARFGEF3, USP32, NDUFS1, NEK7, NRXN1, DENND5A, MACF1, PNMA2, SCARB2, FRRS1L, ZMAT3, LRP1, NALCN, PRKCA, CACNA2D1, SPAG9, GUCY1A1, ABLIM3, SERINC3, ATP6V1A, GAS7,
PKM, NDFIP1, ZNF25, RGS7BP, ASPH, CHL1, DCLK1, TLCD4, PPP3CB, HNRNPL, FAM169A, MPRIP, PRNP, OPTN, AMER2, TEX2, OPCML, DLG2, RABEP1, RLIM, GAD2, ITPR1, TNR, PTPRK, TRAK2,
ANXA6, NOMO1, WAC, SLC24A2, DGKG, PIK3CB, CMTM4, ARAP2, ERBB4, DIP2B, NFAT5, ATRN, HIVEP2, SPOCK3, PKP4, ZBTB4, CCDC7, RUSF1, GUCY1A2, ABR, RB1CC1, RAPGEF5, SHC3, TMEM170B, CLVS2,
C11orf87, NCEH1, PRUNE2, LACC1, RAPGEF2, EEIG2, MTCL2, ATP6V1C1, TMX4, GNB1, CLCN4, UBR4, IPCEF1, ADAR, CREBL2, BLTP2, SLC7A14, SNAP25, LRRTM2, VPS13C, HECTD1, INPP4A, DDX6, ESYT2, SPARCL1,
CPEB4, SLC2A13, ACTR2, LDLRAD4, MRTFB, ARHGAP20, EXOC6B, ZFYVE9, PCDH10, SV2B, DIRAS2, OGT, UBE2H, GASK1B, CLIP1, GABARAPL1, ATP13A3, PURA, IGIP, PEA15, HPCAL4, FAM8A1, ZNF365, EPB41L3, CCDC88A

Transcription factor: ZFP91 (ZFP91 zinc finger protein, atypical E3 ubiquitin ligase)
